Relations of Homo sapiens RNU1-19P in curated interaction databases, through Pathway Commons

RNU1-19P interacts with TRIM25 (BioGRID) [PMID 29117863].